Organism: Homo sapiens
Source: miEAA, miRPathDB WikiPathways mature

microRNAs (142):
hsa-let-7a-3p, hsa-let-7a-5p, hsa-let-7b-3p, hsa-let-7f-1-3p, hsa-let-7f-2-3p, hsa-miR-101-3p, hsa-miR-1185-1-3p, hsa-miR-1185-2-3p, hsa-miR-1251-5p, hsa-miR-1255a, hsa-miR-1255b-5p, hsa-miR-125a-5p, hsa-miR-125b-5p, hsa-miR-126-3p, hsa-miR-1284, hsa-miR-1293, hsa-miR-132-3p, hsa-miR-135a-5p, hsa-miR-138-5p, hsa-miR-139-5p, hsa-miR-142-5p, hsa-miR-143-3p, hsa-miR-146a-5p, hsa-miR-147a, hsa-miR-148a-3p,
hsa-miR-150-3p, hsa-miR-152-3p, hsa-miR-153-3p, hsa-miR-155-5p, hsa-miR-15a-5p, hsa-miR-15b-5p, hsa-miR-16-1-3p, hsa-miR-16-2-3p, hsa-miR-16-5p, hsa-miR-17-5p, hsa-miR-181a-5p, hsa-miR-182-5p, hsa-miR-185-5p, hsa-miR-195-5p, hsa-miR-196a-5p, hsa-miR-196b-3p, hsa-miR-196b-5p, hsa-miR-199a-3p, hsa-miR-199a-5p, hsa-miR-19a-3p, hsa-miR-200a-3p, hsa-miR-200b-3p, hsa-miR-200c-3p, hsa-miR-203a-5p, hsa-miR-2054,
hsa-miR-206, hsa-miR-208a-3p, hsa-miR-208b-3p, hsa-miR-2110, hsa-miR-214-3p, hsa-miR-22-3p, hsa-miR-221-3p, hsa-miR-222-3p, hsa-miR-223-3p, hsa-miR-224-5p, hsa-miR-27a-3p, hsa-miR-28-5p, hsa-miR-2861, hsa-miR-29a-3p, hsa-miR-29b-3p, hsa-miR-29c-3p, hsa-miR-3147, hsa-miR-3157-5p, hsa-miR-323a-5p, hsa-miR-326, hsa-miR-330-5p, hsa-miR-339-3p, hsa-miR-34a-3p, hsa-miR-34a-5p, hsa-miR-34b-3p,
hsa-miR-34c-3p, hsa-miR-34c-5p, hsa-miR-365a-3p, hsa-miR-370-3p, hsa-miR-376c-3p, hsa-miR-381-3p, hsa-miR-425-5p, hsa-miR-4254, hsa-miR-4261, hsa-miR-429, hsa-miR-433-3p, hsa-miR-448, hsa-miR-4483, hsa-miR-449a, hsa-miR-451a, hsa-miR-452-5p, hsa-miR-4531, hsa-miR-4633-3p, hsa-miR-4643, hsa-miR-4644, hsa-miR-4682, hsa-miR-4689, hsa-miR-4691-3p, hsa-miR-4697-3p, hsa-miR-4732-5p,
hsa-miR-4789-5p, hsa-miR-488-5p, hsa-miR-494-3p, hsa-miR-497-5p, hsa-miR-499a-3p, hsa-miR-499a-5p, hsa-miR-499b-3p, hsa-miR-5000-5p, hsa-miR-5003-5p, hsa-miR-5010-3p, hsa-miR-503-5p, hsa-miR-515-3p, hsa-miR-517-5p, hsa-miR-519e-3p, hsa-miR-541-5p, hsa-miR-543, hsa-miR-548an, hsa-miR-550a-3p, hsa-miR-556-5p, hsa-miR-5572, hsa-miR-5586-3p, hsa-miR-593-5p, hsa-miR-6074, hsa-miR-6085, hsa-miR-6500-5p,
hsa-miR-663a, hsa-miR-668-3p, hsa-miR-6786-3p, hsa-miR-6808-3p, hsa-miR-6813-5p, hsa-miR-6818-5p, hsa-miR-6866-5p, hsa-miR-6874-5p, hsa-miR-7-5p, hsa-miR-708-5p, hsa-miR-892b, hsa-miR-9-3p, hsa-miR-9-5p, hsa-miR-935, hsa-miR-95-3p, hsa-miR-96-5p, hsa-miR-98-3p

microRNA set: miRNA regulation of prostate cancer signaling pathways
